# ZNF649 (zinc finger protein 649)

Organism: Homo sapiens
Source: ChEA3 tissue library, pancreas
Content: genes co-expressed with the factor in samples of this tissue

Co-expressed genes (300):
MAP2K4 N4BP2 ZNF134 HACD3 ZNF613 ZIK1 ZNF35 SMAD5 ZNF627 ZNF124 PIK3C3 ZNF407 ZNF14 RAB33B ZNF286A ZNF614 CCDC141 ERCC6L2 ZNF180 ARMH4 SESN3 ZC3H14 ZNF561 ZNF71 PCM1
CDKAL1 ZNF510 SMARCAD1 FRS2 ZNF606 FAM169A GNAI3 KLHL7 CNOT7 GDI2 ZNF468 ZNF549 ZDBF2 COG6 ZNF542P SETMAR USP46 CSNK1G1 ZNF28 C8orf34 CAMK2D ZNF518B PGM3 H4C5 STXBP4
SPAST AFF2 PTPN5 SMAD4 ATMIN PBRM1 PAPOLG SIM1 ZNF451 WNK3 CRNKL1 DMXL1 SIKE1 PHTF1 SCAF8 DCC ZNF772 BRAF SMU1 SNX30 EIF4E KLHL11 ZNF418 PARG SETBP1
RO60 PIK3R3 DPYSL2 ZNF616 HELZ CSMD3 MCPH1 SMARCA5 MIB1 TECTA GSTCD ZNF350 BBS9 ZNF460 TET1 MGA IFT70B SENP6 ZNF624 ZNF253 TRIM24 PAPSS1 ELP3 RNF152 ZFX
UBE3A SETX EPB41L5 ZRANB1 LRBA POFUT3 TMEM167A MED13 RBM23 ZMYM2 ZKSCAN7 ZNF615 RAB3B ZNF329 ARHGAP28 ZFP28 SNX2 SMARCE1 MCM9 TTN XRN1 ADGRV1 EVI5 FBXO38 CDC42
CRHBP PCDHAC1 BRAP USP34 ZNF140 CLASP2 PPIP5K2 JARID2 WDR20 RSPRY1 COP1 TSPYL3 POLR2M SRSF12 ZNF555 F2 NBAS CDC27 TULP4 ABHD17B ZNF610 ZIC3 FLRT3 DSCAM BIRC6
GYG2 PROX1 TLK2 SP4 ALMS1 SOX5 LIN7C RANBP2 TTC6 DYRK1A DIS3 WDR7 RP11-382A20.3 PLA2G12B ZBED6 KAT14 AGPAT4 DAB1 SYNE1 CACUL1 ULK4 ZNF543 MFAP3 SLC2A14 SAR1B
ZBTB10 TRPC5 MMP16 PTPRD RIMBP3C TET2 PHF3 SAMTOR PRPSAP2 MYO16 ZNF644 ZNF660 ZNF763 GTF2H2C USP25 ARHGAP5 PELI2 OSBPL9 COG2 RFX3 TMEM170B EAF1 ASCC3 KCNJ13 DNAH10
HECW2 PLEKHM3 TIAM1 TNKS NEK4 IBTK HUNK PPP2R3A RARS2 CXXC4 DENND4C C3orf38 KIAA1958 HDX MSANTD3-TMEFF1 RAPGEF2 TP53BP1 TBL1XR1 DOP1A PIK3C2A MEX3C RBM12 ZNF813 ARID2 PRR14L
UNC80 CEP120 ZNF470 ZZZ3 RASGEF1B RGS8 KDM4C ZMYM4 ABCA1 ATP2B1 PIKFYVE ARMC8 VPS4B NREP MAN1A2 UNC93A SGTB ZNF81 SP3 SLC31A1 MAP3K4 ZNF398 PRKD3 MACROH2A2 TDRD7
DENND4A CTD-2017C7.3 TOR1AIP2 FBXL4 ZKSCAN2 TRPV5 ELF2 CSRP2 ZNF776 UGT3A1 UBE2D3 CHN2 ZNF24 SHQ1 COPB2 HERC1 H2BC8 TENM1 LCOR TUBA1A ZNF184 ZSCAN12 TRNT1 CBX5 EYA3
SAR1A HIPK3 SNX25 USP38 PANK3 STARD7 PALS2 RELL1 PCDH10 FAM184A NUDT10 ANKRD13C ZNF571 SPART TSPAN6 ZNF17 LEPROTL1 SLCO5A1 COPB1 TP53RK NRAS ZFP42 ZNF816 POMK FNTA
